cysteine-type endopeptidase inhibitor activity
Danio rerio, Gene Ontology annotations

Binds to and stops, prevents or reduces the activity of a cysteine-type endopeptidase.

Identifier: GO:0004869
Parent terms: is a endopeptidase inhibitor activity
Aspect: molecular function
Evidence codes: IBA biological aspect of ancestor; IEA electronic annotation

Genes annotated directly (2):
- cst14b.2 (cystatin 14b, tandem duplicate 2): enables, IBA
- pttg1 (PTTG1 regulator of sister chromatid separation, securin): enables, IBA

Genes annotated directly: enables, IEA (6):
fetub, si:ch211-262h13.5, ahsga, ahsgb, zgc:194981, cst7

Genes annotated directly: enables, IEA; IBA (5):
- zgc:163030 (zgc:163030)
- kng1 (kininogen 1)
- cst14a.1 (cystatin 14a, tandem duplicate 1)
- cst3 (cystatin C (amyloid angiopathy and cerebral hemorrhage))
- cst14b.1 (cystatin 14b, tandem duplicate 1)
